Organism: Schizosaccharomyces pombe
Source: Gene Ontology annotations
Aspect: biological process
Evidence codes: IBA biological aspect of ancestor; IEA electronic annotation; ISO sequence orthology

Genes annotated directly (4):
- SPOM_SPAC3H5.11 (NAD/NADH kinase): involved in, IEA; ISO; IBA
- SPOM_SPCC24B10.02C (NAD/NADH kinase): involved in, IEA; ISO; IBA
- SPOM_SPAC1B1.02C (NAD/NADH kinase): involved in, IEA; ISO; IBA
- pos5 (NADH kinase Pos5): involved in, IEA

GO term: NADP+ biosynthetic process
The chemical reactions and pathways resulting in the formation of nicotinamide adenine dinucleotide phosphate (NADP+) from NAD+. NADP+ is a coenzyme that interconverts with its reduced form, NADPH, in many redox and biosynthetic reactions.
Identifier: GO:0006741
Synonyms: NADP (oxidized) biosynthesis; NADP (oxidized) biosynthetic process; NADP (reduced) biosynthesis; NADP (reduced) biosynthetic process; NADP anabolism; NADP biosynthesis
Parent terms: is a purine nucleotide biosynthetic process; is a NADP+ metabolic process; is a nicotinamide nucleotide biosynthetic process; is a NAD+ metabolic process
